# ZNF648 (zinc finger protein 648)

Organism: Homo sapiens
Source: ChEA3 tissue library, fibroblast
Content: genes co-expressed with the factor in samples of this tissue

Co-expressed genes (300):
RP11-81M19.1, REXO1L12P, CYP11B2, CRYAA, SLITRK2, AGGF1P4, AC092646.1, AC016908.1, TARS2P1, RP11-810K23.10, RP11-554D14.1, OR11H4, RP13-977E11.1, CTD-2343P13.1, PRSS58, OR4A46P, OR4A43P, KRTAP10-5, OR52E6, USP17L18, RP3-492P14.2, OR4C9P, BECN1P2, C7orf33, CT45A2,
OR10T2, RP11-638L3.2, RP11-59E19.3, CH507-236L23.4, OR1X5P, ZNF285CP, AC006022.4, UGT2B25P, FNDC3CP, ANKRD26P2, AP001425.14, AC079776.6, RP11-983G14.5, IFNWP18, OR4C14P, CTD-2564P9.3, IGKV1-37, IGHV3-57, OR4A18P, MTND2P11, AC016907.2, IGHEP1, AC062016.3, RP11-61D1.3, OR13C8,
RP4-555N2.4, OR6C74, OR5L2, RP11-589F4.2, RP11-983G14.2, RP11-127H13.1, VN1R9P, TRIM43CP, MTCYBP20, FAM90A6P, TSPY10, CLDN25, RP11-775A1.2, CCDC166, OR7E8P, RP1-272E8.2, OR5M8, IGHV3-42, LRIT2, ANHX, KRTAP12-2, RP11-813N20.2, GLYATL3, CBLN4, AC012075.1,
KRTAP4-6, RP11-266I3.9, OR4K1, RP11-91K8.4, MAGEA7P, EIF2AP4, OR4V1P, IGHV1OR15-3, CSHL1, FAM90A14, SPATA31D2P, DUX4L20, DUX4L22, DUX4L23, DUX4L24, RP11-402P6.15, SSU72L2, RAC1P8, OR6B2, FAM90A5, WBP1LP1, RP11-60C6.3, GCSHP1, RP11-500M10.1, OR4G1P,
IL22RA2, MGAT2P2, RNASE9, MAGEB16, DUX4L25, RP11-646J21.7, PTCD2P2, OR2M5, GTF2IP3, GUCA2B, CICP18, VN1R96P, GSTA7P, OR7E25P, CEACAM18, STATH, DSCR4, OR4D11, GOLGA8CP, PPP1R26P4, RP11-368M16.10, RP11-90K18.1, HM190170.1, MTND4P34, VN1R5,
OR9A1P, GHC-602D8.2, CXCR2P1, RP11-659P15.2, AC079355.1, RP11-126O22.4, RP11-382F24.1, TNP2, RP11-68L18.2, AC007115.3, MROH2A, TGM7, FAM47B, APOBEC1, OR1G1, THAP12P5, NKX6-3, NXNP1, NIPA2P1, OR52M2P, RESP18, SLC38A8, CTC-344H19.6, RP11-321E2.8, CCDC63,
SALL4P2, RP11-314A15.2, AC069513.1, CLDN17, SPPL2C, RP11-536C10.20, RP13-266I11.1, SLC22A24, MS4A8, UGT2A3, TRIM49D2, GPR6, PGBP, FGF3, OR4D7P, SCGB1D1, OR2M4, AC073135.8, CICP6, NMNAT1P2, OR9L1P, EXOGP1, DUX4L35, PHB1P17, SLC9B1P2,
TCP10L3, EIF4BP4, MYO5BP2, UGT2B26P, RP11-1360M22.2, BSNDP4, AC103564.6, SIGLEC28P, RP11-810K23.6, FOXD4L4, TSPY3, GOLGA6B, PPP1R14BP5, RP11-294C11.1, CENPUP1, ZDHHC20P4, LRIT1, RP11-404F10.6, OR2Y1, LIPF, MAGEA11, CLEC19A, AC098826.5, DUX4L16, CCDC187,
AGGF1P5, TUBA3GP, TRPC7, SLC22A8, PVALEF, KRABD5P1, OR7E121P, FAM90A27P, RP11-342M3.2, POM121L8P, CTD-2557P19.4, MRGPRX4, ZNF209P, GGT3P, ZNF971P, KCNK4, TAS2R62P, FAM90A24, TACC1P1, OSBPL9P4, SERPINA4, SFTPA1, RP11-119H12.3, LCN6, PRR20C,
NLRP13, SLC2A3P2, RP11-603B13.1, CH507-210P18.3, RP4-614C10.3, SLC17A3, RP11-216M21.4, GAS2L1P2, ACTRT1, RP11-335L23.2, AC111200.7, MTND5P27, TRIML1, REG1B, RP11-203F10.1, RP1-300I2.2, CALCA, TUBA3C, REXO1L5P, RP11-399D15.1, CEACAMP3, CCNB2P1, ZNF705EP, KRT37, CTC-235G5.2,
MTCYBP29, OR10AD1, RP11-536P16.5, WNT1, DRD5P2, UBTFL5, KNOP1P5, RIOK3P1, RP11-521C20.1, RP11-463J7.1, RP11-643A5.1, RP13-359K18.1, NENFP3, MTND5P34, RP11-774G5.1, RP11-758H6.1, RP11-265D19.8, MTCYBP8, IGHV1OR15-9, SAPCD2P4, AF003529.2, RP11-107P7.2, OR5AQ1P, RP11-550A9.1, RP11-123G9.1,
VN1R35P, TUBBP11, RP11-323K10.1, IGHV3OR16-16, CTC-394G3.2, OR11H5P, RP1-164L12.1, VN1R66P, SPEM2, OR4C11, B4GALNT2P1, DEFB106A, RP11-1109M24.15, MYO1A, RP5-1025A1.2, SNX18P14, RBMY1J, RPS2P25, SERTM2, RP11-188P8.3, OR5M1, OR8A3P, TDRD5, YRDCP3, CDK2AP2P3
